GO term: negative regulation of glycogen biosynthetic process
Species: Gallus gallus
Database: Gene Ontology annotations
Description: Any process that stops, prevents, or reduces the frequency, rate or extent of the chemical reactions and pathways resulting in the formation of glycogen.
Identifier: GO:0045719
Synonyms: down regulation of glycogen biosynthetic process; down-regulation of glycogen biosynthetic process; downregulation of glycogen biosynthetic process; negative regulation of glycogen anabolism; negative regulation of glycogen biosynthesis; negative regulation of glycogen formation
Parent terms: is a regulation of glycogen biosynthetic process; is a negative regulation of macromolecule biosynthetic process; is a negative regulation of glycogen metabolic process
Regulates: negatively regulates glycogen biosynthetic process
Aspect: biological process
Evidence codes: IBA biological aspect of ancestor; IEA electronic annotation

Genes annotated directly (3):
- ENPP1 (ectonucleotide pyrophosphatase/phosphodiesterase 1): involved in, IEA
- INPP5K (inositol polyphosphate-5-phosphatase K): involved in, IBA; IEA
- PASK (PAS domain containing serine/threonine kinase): involved in, IBA; IEA
